Ankrd1 (ankyrin repeat domain 1)
Mus musculus, TFLink, small- and large-scale evidence

Targets (2):
Myl2, Nppa
